# NK, liver

Organism: Homo sapiens
Source: Human Reference Atlas ASCT+B tables
Organ: liver
References: PMID:28289707, PMID:27798170; https://doi.org/10.3389/fimmu.2019.01502

Gene markers (2):
- EOMES (eomesodermin)
- TBX21 (T-box transcription factor 21)

Protein markers (4):
CD69, CXCR6, ITGA1, NCAM1

Located in: hepatic Lobule
